GO term: SRP-dependent cotranslational protein targeting to membrane, signal sequence recognition
Species: Xenopus tropicalis
Database: Gene Ontology annotations
Description: The process in which SRP binds to the signal peptide in a nascent protein, causing protein elongation to pause, during cotranslational membrane targeting.
Identifier: GO:0006617
Synonyms: signal sequence recognition during SRP-dependent cotranslational protein targeting to membrane; SRP-dependent cotranslational membrane targeting, signal sequence recognition; SRP-dependent cotranslational protein-membrane targeting, signal sequence recognition
Parent terms: is a protein-containing complex assembly; part of SRP-dependent cotranslational protein targeting to membrane
Aspect: biological process
Evidence codes: IBA biological aspect of ancestor

Genes annotated directly (1):
- srp19 (signal recognition particle 19kDa): involved in, IBA
